GO term: terminal web assembly
Species: Danio rerio
Database: Gene Ontology annotations
Description: The aggregation, arrangement and bonding together of a set of components to form a terminal web.
Identifier: GO:1902896
Synonyms: terminal web formation
Parent terms: is a cortical actin cytoskeleton organization; is a membraneless organelle assembly
Aspect: biological process
Evidence codes: IMP mutant phenotype

Genes annotated directly (2):
- rab11fip5a (RAB11 family interacting protein 5a (class I)): acts upstream of or within, IMP PMID:32973079
- rab11fip5b (RAB11 family interacting protein 5b (class I)): acts upstream of or within, IMP PMID:32973079
